microRNA set: Epstein-Barr virus infection (part 1 of 2)
Species: Homo sapiens
Database: miEAA, KEGG mature

microRNAs (1969):
hsa-let-7f-1-3p, hsa-miR-4421, hsa-miR-570-5p, hsa-miR-3681-3p, hsa-miR-5696, hsa-miR-4670-3p, hsa-miR-4300, hsa-miR-4681, hsa-miR-4486, hsa-miR-224-3p, hsa-miR-3934-3p, hsa-miR-6865-3p, hsa-miR-6749-5p, hsa-miR-6877-5p, hsa-miR-519a-3p, hsa-miR-4275, hsa-miR-103b, hsa-miR-6740-5p, hsa-miR-3120-5p, hsa-miR-4301, hsa-miR-548x-5p, hsa-miR-4708-5p, hsa-miR-148a-3p, hsa-miR-4457, hsa-miR-668-3p,
hsa-miR-23c, hsa-miR-4732-3p, hsa-miR-762, hsa-miR-30e-5p, hsa-miR-5585-3p, hsa-miR-6820-3p, hsa-miR-148b-3p, hsa-miR-208a-5p, hsa-miR-3121-3p, hsa-miR-660-3p, hsa-miR-6822-5p, hsa-miR-887-3p, hsa-miR-1266-3p, hsa-miR-7158-5p, hsa-miR-4482-5p, hsa-miR-204-3p, hsa-miR-6874-3p, hsa-miR-6834-5p, hsa-miR-5680, hsa-miR-3922-3p, hsa-miR-6759-5p, hsa-miR-557, hsa-miR-5087, hsa-miR-6747-5p, hsa-miR-541-5p,
hsa-miR-6769b-5p, hsa-miR-3916, hsa-miR-4281, hsa-miR-2909, hsa-miR-6717-5p, hsa-miR-6780b-5p, hsa-miR-6077, hsa-miR-4271, hsa-miR-1247-3p, hsa-miR-513a-5p, hsa-miR-1278, hsa-miR-210-3p, hsa-miR-142-3p, hsa-miR-1229-3p, hsa-miR-6739-5p, hsa-miR-6800-3p, hsa-miR-942-5p, hsa-miR-4753-3p, hsa-miR-6825-5p, hsa-miR-548h-5p, hsa-miR-1199-3p, hsa-miR-622, hsa-miR-4695-5p, hsa-miR-423-5p, hsa-miR-25-3p,
hsa-miR-6760-5p, hsa-miR-454-3p, hsa-miR-3616-5p, hsa-miR-5692b, hsa-miR-4482-3p, hsa-miR-3680-5p, hsa-miR-2110, hsa-miR-892c-5p, hsa-miR-3129-5p, hsa-miR-136-5p, hsa-miR-2278, hsa-miR-6501-3p, hsa-miR-495-3p, hsa-miR-27a-5p, hsa-miR-5187-5p, hsa-miR-326, hsa-miR-5572, hsa-miR-134-3p, hsa-miR-3124-3p, hsa-miR-3189-3p, hsa-miR-302b-5p, hsa-miR-4463, hsa-miR-8065, hsa-miR-3197, hsa-miR-619-3p,
hsa-miR-2276-5p, hsa-miR-500b-3p, hsa-miR-379-5p, hsa-miR-5702, hsa-miR-4693-3p, hsa-miR-218-1-3p, hsa-miR-4318, hsa-miR-520d-3p, hsa-miR-6852-3p, hsa-miR-542-5p, hsa-miR-192-3p, hsa-miR-4781-3p, hsa-miR-6730-3p, hsa-miR-630, hsa-miR-5587-5p, hsa-miR-6836-5p, hsa-miR-1251-3p, hsa-miR-1290, hsa-miR-625-5p, hsa-miR-1295b-3p, hsa-miR-3915, hsa-miR-4712-3p, hsa-miR-4758-3p, hsa-miR-6836-3p, hsa-miR-378b,
hsa-miR-1273h-3p, hsa-miR-483-3p, hsa-miR-5582-5p, hsa-miR-140-3p, hsa-miR-502-3p, hsa-miR-302c-5p, hsa-miR-1237-5p, hsa-miR-892b, hsa-miR-301b-5p, hsa-miR-571, hsa-miR-5088-5p, hsa-miR-101-3p, hsa-miR-5001-3p, hsa-miR-6873-5p, hsa-miR-6724-5p, hsa-miR-1910-3p, hsa-miR-1915-5p, hsa-miR-4265, hsa-miR-548n, hsa-miR-633, hsa-miR-3940-5p, hsa-miR-3646, hsa-miR-493-3p, hsa-miR-425-5p, hsa-miR-1537-5p,
hsa-miR-6764-5p, hsa-miR-545-3p, hsa-miR-31-3p, hsa-miR-301a-3p, hsa-miR-6869-5p, hsa-miR-6089, hsa-miR-6843-3p, hsa-miR-139-3p, hsa-miR-6083, hsa-miR-526a-5p, hsa-miR-194-5p, hsa-miR-8077, hsa-miR-620, hsa-miR-4504, hsa-miR-4280, hsa-miR-181a-2-3p, hsa-miR-1181, hsa-miR-8054, hsa-miR-8056, hsa-miR-302c-3p, hsa-miR-3925-5p, hsa-miR-6882-3p, hsa-miR-197-5p, hsa-miR-10b-5p, hsa-miR-6830-5p,
hsa-miR-580-3p, hsa-miR-181b-5p, hsa-miR-181d-5p, hsa-miR-8073, hsa-miR-4268, hsa-miR-563, hsa-miR-4668-5p, hsa-miR-5006-5p, hsa-miR-3529-3p, hsa-miR-4660, hsa-miR-6818-3p, hsa-miR-6782-5p, hsa-miR-6808-3p, hsa-miR-4778-5p, hsa-miR-6777-3p, hsa-miR-27a-3p, hsa-miR-371a-5p, hsa-miR-3652, hsa-miR-3609, hsa-miR-124-3p, hsa-miR-6754-3p, hsa-miR-6787-3p, hsa-miR-4723-3p, hsa-miR-4672, hsa-miR-6859-5p,
hsa-miR-6794-5p, hsa-miR-2682-3p, hsa-miR-30e-3p, hsa-miR-4533, hsa-miR-589-3p, hsa-miR-605-5p, hsa-miR-490-3p, hsa-miR-593-5p, hsa-miR-4774-3p, hsa-miR-6505-5p, hsa-miR-4638-5p, hsa-miR-7974, hsa-miR-3973, hsa-miR-585-5p, hsa-miR-193b-5p, hsa-miR-323b-3p, hsa-miR-455-3p, hsa-miR-4436a, hsa-miR-4456, hsa-miR-4429, hsa-miR-146b-3p, hsa-miR-548aq-3p, hsa-miR-6846-5p, hsa-miR-6510-5p, hsa-miR-4458,
hsa-miR-130b-3p, hsa-miR-34b-5p, hsa-miR-3135b, hsa-miR-202-5p, hsa-miR-7-1-3p, hsa-miR-4308, hsa-miR-6820-5p, hsa-miR-8069, hsa-miR-548c-3p, hsa-miR-5195-3p, hsa-miR-519c-5p, hsa-miR-548an, hsa-miR-329-5p, hsa-miR-4715-3p, hsa-miR-208b-5p, hsa-miR-8068, hsa-miR-105-5p, hsa-miR-3972, hsa-miR-4768-3p, hsa-miR-320d, hsa-miR-1285-3p, hsa-miR-1265, hsa-miR-4317, hsa-miR-1471, hsa-miR-616-3p,
hsa-miR-5700, hsa-miR-21-5p, hsa-miR-6812-5p, hsa-miR-1976, hsa-miR-548ad-5p, hsa-miR-4756-3p, hsa-miR-3187-3p, hsa-miR-1912-3p, hsa-miR-3664-5p, hsa-miR-1197, hsa-miR-203b-5p, hsa-miR-4676-3p, hsa-miR-7154-3p, hsa-miR-6795-3p, hsa-miR-4517, hsa-miR-520g-3p, hsa-miR-578, hsa-miR-1200, hsa-miR-6069, hsa-miR-4664-5p, hsa-miR-526b-5p, hsa-miR-95-5p, hsa-miR-449a, hsa-miR-520a-5p, hsa-miR-383-3p,
hsa-miR-4741, hsa-miR-1249-3p, hsa-miR-133a-5p, hsa-miR-3919, hsa-miR-3612, hsa-miR-4474-3p, hsa-miR-3184-5p, hsa-miR-4496, hsa-miR-3613-5p, hsa-miR-6797-5p, hsa-miR-3929, hsa-miR-5703, hsa-miR-6865-5p, hsa-miR-548x-3p, hsa-miR-4261, hsa-miR-619-5p, hsa-miR-146b-5p, hsa-miR-3164, hsa-miR-6733-5p, hsa-miR-6509-3p, hsa-miR-223-5p, hsa-miR-6888-3p, hsa-miR-21-3p, hsa-miR-6886-3p, hsa-miR-548m,
hsa-miR-636, hsa-miR-7159-3p, hsa-miR-3663-5p, hsa-miR-148a-5p, hsa-miR-5008-5p, hsa-miR-6753-3p, hsa-miR-548v, hsa-miR-5197-3p, hsa-miR-34c-5p, hsa-miR-6867-3p, hsa-miR-328-3p, hsa-miR-4491, hsa-miR-505-3p, hsa-miR-4311, hsa-miR-7856-5p, hsa-miR-3188, hsa-miR-664b-5p, hsa-miR-4657, hsa-miR-512-3p, hsa-miR-2052, hsa-miR-1252-5p, hsa-miR-219a-5p, hsa-miR-488-5p, hsa-miR-6803-3p, hsa-miR-7704,
hsa-miR-4748, hsa-miR-455-5p, hsa-miR-6857-5p, hsa-miR-4468, hsa-miR-92a-2-5p, hsa-miR-7844-5p, hsa-miR-4279, hsa-miR-1185-1-3p, hsa-miR-1270, hsa-miR-16-1-3p, hsa-miR-7847-3p, hsa-miR-2276-3p, hsa-miR-516a-3p, hsa-miR-4798-3p, hsa-miR-6801-5p, hsa-miR-6760-3p, hsa-miR-198, hsa-miR-3613-3p, hsa-miR-5739, hsa-miR-6867-5p, hsa-miR-4438, hsa-miR-5587-3p, hsa-miR-6894-5p, hsa-miR-6715b-3p, hsa-miR-320a-3p,
hsa-miR-6794-3p, hsa-miR-767-5p, hsa-miR-3138, hsa-miR-6076, hsa-miR-3158-3p, hsa-miR-6742-3p, hsa-miR-3666, hsa-miR-6868-3p, hsa-miR-3186-3p, hsa-miR-6789-3p, hsa-miR-4516, hsa-miR-4314, hsa-miR-6849-3p, hsa-miR-548am-5p, hsa-miR-933, hsa-miR-380-5p, hsa-miR-135b-3p, hsa-miR-6126, hsa-miR-3689b-3p, hsa-miR-3141, hsa-miR-548ae-5p, hsa-miR-345-3p, hsa-miR-6731-5p, hsa-miR-6716-5p, hsa-miR-3913-5p,
hsa-miR-524-5p, hsa-miR-3910, hsa-miR-607, hsa-miR-4737, hsa-miR-34b-3p, hsa-miR-6819-5p, hsa-miR-6864-3p, hsa-miR-663a, hsa-miR-466, hsa-miR-1297, hsa-miR-548f-5p, hsa-miR-510-5p, hsa-miR-6743-5p, hsa-miR-216b-5p, hsa-miR-664a-3p, hsa-miR-4706, hsa-miR-6791-5p, hsa-miR-8083, hsa-miR-552-3p, hsa-miR-567, hsa-miR-4454, hsa-miR-4705, hsa-miR-5685, hsa-miR-2392, hsa-miR-137-3p,
hsa-miR-548ab, hsa-miR-4698, hsa-miR-6853-5p, hsa-miR-519b-5p, hsa-miR-5589-3p, hsa-miR-4717-3p, hsa-miR-6514-5p, hsa-miR-6818-5p, hsa-miR-590-5p, hsa-miR-186-5p, hsa-miR-6727-3p, hsa-miR-4452, hsa-miR-576-5p, hsa-miR-5688, hsa-miR-4776-3p, hsa-miR-6791-3p, hsa-miR-8076, hsa-miR-511-5p, hsa-miR-551b-5p, hsa-miR-3911, hsa-miR-4527, hsa-miR-1224-5p, hsa-miR-892c-3p, hsa-miR-22-5p, hsa-miR-4709-3p,
hsa-miR-27b-3p, hsa-miR-6079, hsa-miR-3145-5p, hsa-miR-764, hsa-miR-936, hsa-miR-5196-5p, hsa-miR-6073, hsa-miR-6878-3p, hsa-miR-6817-3p, hsa-miR-6895-3p, hsa-miR-1292-5p, hsa-miR-365a-5p, hsa-miR-548l, hsa-miR-4725-5p, hsa-miR-30d-3p, hsa-miR-6508-3p, hsa-miR-6798-3p, hsa-miR-6809-3p, hsa-miR-452-5p, hsa-miR-1266-5p, hsa-miR-421, hsa-miR-219b-5p, hsa-miR-6814-5p, hsa-miR-6811-5p, hsa-miR-6870-5p,
hsa-miR-4470, hsa-miR-143-5p, hsa-miR-6132, hsa-miR-6797-3p, hsa-miR-522-5p, hsa-miR-889-5p, hsa-miR-6757-3p, hsa-miR-6744-3p, hsa-miR-5682, hsa-miR-6787-5p, hsa-miR-638, hsa-miR-6893-5p, hsa-miR-3116, hsa-miR-548w, hsa-miR-4662a-5p, hsa-miR-552-5p, hsa-miR-10a-3p, hsa-miR-488-3p, hsa-miR-548bb-3p, hsa-miR-320b, hsa-miR-626, hsa-miR-4729, hsa-miR-8060, hsa-miR-645, hsa-miR-711,
hsa-miR-4269, hsa-miR-1228-5p, hsa-miR-7151-5p, hsa-miR-410-3p, hsa-miR-504-3p, hsa-miR-412-3p, hsa-miR-6798-5p, hsa-miR-373-5p, hsa-miR-6856-3p, hsa-miR-624-5p, hsa-miR-1258, hsa-miR-92b-5p, hsa-miR-3611, hsa-miR-6513-5p, hsa-miR-1185-2-3p, hsa-miR-4732-5p, hsa-miR-508-5p, hsa-miR-944, hsa-miR-4441, hsa-miR-3927-3p, hsa-miR-6778-3p, hsa-miR-335-5p, hsa-miR-200a-3p, hsa-miR-564, hsa-miR-6871-5p,
hsa-miR-4793-5p, hsa-miR-744-3p, hsa-miR-450a-1-3p, hsa-miR-15b-3p, hsa-miR-3922-5p, hsa-miR-4756-5p, hsa-miR-215-3p, hsa-let-7b-3p, hsa-miR-4428, hsa-miR-429, hsa-miR-7107-5p, hsa-miR-6829-3p, hsa-miR-624-3p, hsa-miR-7106-5p, hsa-miR-3154, hsa-miR-573, hsa-miR-642a-5p, hsa-miR-17-3p, hsa-miR-548am-3p, hsa-miR-3672, hsa-miR-518c-3p, hsa-miR-548c-5p, hsa-miR-1281, hsa-miR-613, hsa-miR-5579-3p,
hsa-miR-6796-5p, hsa-miR-876-3p, hsa-miR-135a-5p, hsa-miR-150-3p, hsa-miR-181b-3p, hsa-miR-6858-3p, hsa-miR-544a, hsa-miR-20b-5p, hsa-miR-363-5p, hsa-miR-378i, hsa-miR-548ay-5p, hsa-miR-144-5p, hsa-miR-3679-3p, hsa-miR-4287, hsa-miR-449c-5p, hsa-miR-518f-5p, hsa-miR-3132, hsa-miR-1178-5p, hsa-miR-4797-5p, hsa-miR-4480, hsa-miR-4768-5p, hsa-miR-23a-3p, hsa-miR-4323, hsa-miR-4469, hsa-miR-1914-3p,
hsa-miR-3622b-3p, hsa-miR-3685, hsa-miR-874-3p, hsa-miR-556-3p, hsa-miR-4781-5p, hsa-miR-4647, hsa-miR-4645-3p, hsa-miR-6810-3p, hsa-miR-1183, hsa-miR-4680-3p, hsa-miR-5190, hsa-miR-432-5p, hsa-miR-7-5p, hsa-miR-30d-5p, hsa-miR-1289, hsa-miR-133a-3p, hsa-miR-615-3p, hsa-miR-6720-5p, hsa-miR-372-3p, hsa-miR-4762-3p, hsa-miR-548aq-5p, hsa-miR-6720-3p, hsa-miR-6845-3p, hsa-miR-1296-3p, hsa-miR-4436b-3p,
hsa-miR-4538, hsa-miR-3665, hsa-miR-3180-5p, hsa-miR-4750-3p, hsa-miR-7156-3p, hsa-miR-6808-5p, hsa-miR-5196-3p, hsa-miR-142-5p, hsa-miR-6887-3p, hsa-miR-181c-5p, hsa-miR-1307-3p, hsa-miR-4443, hsa-miR-4471, hsa-miR-4786-5p, hsa-miR-675-5p, hsa-miR-371b-3p, hsa-miR-4423-5p, hsa-miR-6885-3p, hsa-miR-6819-3p, hsa-miR-6734-3p, hsa-miR-4999-5p, hsa-miR-96-3p, hsa-miR-5683, hsa-miR-448, hsa-miR-490-5p,
hsa-miR-605-3p, hsa-miR-6778-5p, hsa-miR-302e, hsa-miR-548ah-3p, hsa-miR-2467-3p, hsa-miR-519e-5p, hsa-miR-222-5p, hsa-miR-3912-5p, hsa-miR-378e, hsa-miR-6773-5p, hsa-miR-6828-5p, hsa-miR-520f-3p, hsa-miR-4254, hsa-miR-6777-5p, hsa-miR-6765-5p, hsa-miR-4720-3p, hsa-miR-3691-3p, hsa-miR-520d-5p, hsa-miR-548ap-5p, hsa-miR-548az-5p, hsa-miR-6501-5p, hsa-miR-4694-5p, hsa-miR-1252-3p, hsa-miR-3180-3p, hsa-miR-655-5p,
hsa-miR-7977, hsa-miR-3152-5p, hsa-miR-215-5p, hsa-miR-128-1-5p, hsa-miR-4272, hsa-miR-3198, hsa-miR-4283, hsa-miR-6758-5p, hsa-miR-548ae-3p, hsa-miR-1185-5p, hsa-miR-374b-5p, hsa-miR-32-5p, hsa-miR-7703, hsa-miR-6129, hsa-miR-1182, hsa-miR-302a-5p, hsa-miR-224-5p, hsa-miR-433-3p, hsa-miR-130a-3p, hsa-miR-28-5p, hsa-miR-4654, hsa-miR-4731-5p, hsa-miR-6748-3p, hsa-miR-4757-5p, hsa-miR-8485,
hsa-miR-4524b-3p, hsa-miR-6085, hsa-miR-1275, hsa-miR-663b, hsa-miR-4446-5p, hsa-miR-518e-5p, hsa-miR-6827-5p, hsa-miR-642b-5p, hsa-miR-7111-5p, hsa-miR-1255b-5p, hsa-miR-4778-3p, hsa-miR-3139, hsa-miR-937-5p, hsa-miR-6883-3p, hsa-miR-507, hsa-miR-629-3p, hsa-miR-1253, hsa-miR-3151-5p, hsa-miR-2115-3p, hsa-miR-1304-3p, hsa-miR-548as-5p, hsa-miR-149-5p, hsa-miR-3688-5p, hsa-miR-6512-3p, hsa-miR-4635,
hsa-miR-5000-5p, hsa-miR-1343-3p, hsa-miR-1231, hsa-miR-195-5p, hsa-miR-4743-5p, hsa-miR-6779-5p, hsa-miR-30b-5p, hsa-miR-6756-3p, hsa-miR-4803, hsa-miR-6502-3p, hsa-miR-1227-3p, hsa-miR-195-3p, hsa-miR-6128, hsa-miR-3148, hsa-miR-6510-3p, hsa-miR-4651, hsa-miR-4514, hsa-miR-491-5p, hsa-miR-4464, hsa-miR-4700-5p, hsa-miR-548d-5p, hsa-miR-96-5p, hsa-miR-144-3p, hsa-miR-548aj-3p, hsa-miR-3117-5p,
hsa-miR-153-3p, hsa-miR-597-3p, hsa-miR-4274, hsa-miR-8084, hsa-miR-129-2-3p, hsa-miR-6511b-5p, hsa-miR-548ar-5p, hsa-miR-3120-3p, hsa-miR-4322, hsa-miR-199b-5p, hsa-miR-7848-3p, hsa-miR-4481, hsa-miR-7515, hsa-miR-190a-5p, hsa-miR-122-5p, hsa-miR-658, hsa-miR-6500-5p, hsa-miR-24-3p, hsa-miR-3976, hsa-miR-5698, hsa-miR-3155b, hsa-miR-4695-3p, hsa-let-7f-2-3p, hsa-miR-3605-3p, hsa-miR-6769a-5p,
hsa-miR-378h, hsa-miR-2681-5p, hsa-miR-6088, hsa-miR-665, hsa-miR-6832-5p, hsa-miR-3183, hsa-miR-3190-5p, hsa-miR-16-5p, hsa-miR-4771, hsa-miR-4669, hsa-miR-4701-5p, hsa-miR-4769-5p, hsa-miR-4774-5p, hsa-miR-6721-5p, hsa-miR-6131, hsa-miR-6839-5p, hsa-miR-4703-3p, hsa-miR-204-5p, hsa-miR-6838-3p, hsa-miR-7158-3p, hsa-miR-6782-3p, hsa-miR-6833-5p, hsa-miR-3934-5p, hsa-miR-657, hsa-miR-370-3p,
hsa-miR-4503, hsa-miR-4736, hsa-miR-4772-3p, hsa-miR-4510, hsa-miR-6805-3p, hsa-miR-219a-2-3p, hsa-miR-2861, hsa-miR-4685-3p, hsa-miR-2116-3p, hsa-miR-323a-3p, hsa-miR-5692a, hsa-miR-6821-3p, hsa-miR-3907, hsa-miR-4650-5p, hsa-miR-6752-3p, hsa-miR-375-3p, hsa-miR-1199-5p, hsa-miR-500a-3p, hsa-miR-4735-5p, hsa-miR-378d, hsa-miR-6134, hsa-miR-548aw, hsa-miR-1306-3p, hsa-miR-148b-5p, hsa-miR-548k,
hsa-miR-582-5p, hsa-miR-5011-5p, hsa-miR-4506, hsa-miR-4455, hsa-miR-212-5p, hsa-miR-4512, hsa-miR-367-5p, hsa-miR-125b-1-3p, hsa-miR-4749-5p, hsa-miR-199a-3p, hsa-miR-339-3p, hsa-miR-6891-3p, hsa-miR-4742-3p, hsa-miR-3926, hsa-miR-6773-3p, hsa-miR-409-3p, hsa-miR-98-5p, hsa-miR-3170, hsa-miR-550a-3p, hsa-miR-5580-3p, hsa-miR-126-3p, hsa-miR-3978, hsa-miR-8085, hsa-miR-17-5p, hsa-miR-920,
hsa-miR-6864-5p, hsa-miR-6804-5p, hsa-miR-6891-5p, hsa-miR-3909, hsa-miR-7150, hsa-miR-7706, hsa-miR-4299, hsa-miR-450a-2-3p, hsa-miR-6842-3p, hsa-miR-671-5p, hsa-miR-541-3p, hsa-miR-3620-3p, hsa-miR-4257, hsa-miR-5697, hsa-miR-4719, hsa-miR-486-5p, hsa-miR-199a-5p, hsa-miR-129-5p, hsa-miR-5591-5p, hsa-miR-4267, hsa-miR-4320, hsa-miR-377-5p, hsa-miR-7845-5p, hsa-miR-6130, hsa-miR-5586-5p,
hsa-miR-18a-3p, hsa-miR-487a-3p, hsa-miR-3648, hsa-miR-365a-3p, hsa-miR-639, hsa-miR-1246, hsa-miR-4707-3p, hsa-miR-4649-5p, hsa-miR-193b-3p, hsa-miR-98-3p, hsa-miR-4633-3p, hsa-miR-548t-5p, hsa-miR-5581-3p, hsa-miR-5692c, hsa-miR-3529-5p, hsa-miR-7154-5p, hsa-miR-149-3p, hsa-miR-4652-3p, hsa-miR-8089, hsa-miR-4804-3p, hsa-miR-485-5p, hsa-miR-568, hsa-miR-3140-3p, hsa-miR-767-3p, hsa-miR-346,
hsa-miR-196b-5p, hsa-miR-3135a, hsa-miR-30c-1-3p, hsa-miR-6081, hsa-miR-3125, hsa-miR-337-3p, hsa-miR-7854-3p, hsa-miR-185-5p, hsa-miR-4266, hsa-miR-577, hsa-miR-1206, hsa-miR-6837-3p, hsa-miR-4769-3p, hsa-miR-125a-3p, hsa-miR-378c, hsa-miR-92a-3p, hsa-miR-7162-5p, hsa-miR-4430, hsa-miR-6802-3p, hsa-miR-33a-5p, hsa-miR-513c-5p, hsa-miR-3173-3p, hsa-miR-4653-3p, hsa-miR-6889-5p, hsa-miR-653-5p,
hsa-miR-6861-5p, hsa-miR-5001-5p, hsa-miR-425-3p, hsa-miR-526b-3p, hsa-miR-4303, hsa-miR-3605-5p, hsa-miR-3686, hsa-miR-6732-3p, hsa-miR-6728-5p, hsa-miR-875-5p, hsa-miR-516a-5p, hsa-miR-9500, hsa-miR-3689d, hsa-miR-6747-3p, hsa-miR-548y, hsa-miR-487b-3p, hsa-miR-4678, hsa-miR-4302, hsa-miR-5691, hsa-miR-7110-5p, hsa-miR-431-5p, hsa-miR-484, hsa-miR-3065-5p, hsa-miR-556-5p, hsa-miR-374b-3p,
hsa-miR-1468-5p, hsa-miR-4653-5p, hsa-miR-6800-5p, hsa-miR-8064, hsa-miR-2054, hsa-miR-3202, hsa-miR-3650, hsa-miR-202-3p, hsa-miR-5192, hsa-miR-1233-5p, hsa-miR-6877-3p, hsa-miR-6766-5p, hsa-miR-4666a-5p, hsa-miR-6875-5p, hsa-miR-30c-2-3p, hsa-miR-6830-3p, hsa-miR-377-3p, hsa-miR-449b-3p, hsa-miR-203a-3p, hsa-miR-6771-3p, hsa-miR-4673, hsa-miR-302d-3p, hsa-miR-106a-3p, hsa-miR-4716-3p, hsa-miR-4725-3p,
hsa-miR-5588-5p, hsa-miR-6745, hsa-miR-1298-5p, hsa-miR-5589-5p, hsa-miR-637, hsa-miR-7152-5p, hsa-miR-6515-5p, hsa-miR-662, hsa-miR-4728-5p, hsa-miR-1228-3p, hsa-miR-330-5p, hsa-miR-6499-3p, hsa-miR-3165, hsa-miR-4782-5p, hsa-miR-3166, hsa-miR-520c-5p, hsa-miR-2277-5p, hsa-miR-6795-5p, hsa-miR-296-3p, hsa-miR-4313, hsa-miR-519c-3p, hsa-miR-4783-5p, hsa-miR-6876-3p, hsa-miR-942-3p, hsa-miR-4722-3p,
hsa-miR-328-5p, hsa-miR-1284, hsa-miR-6755-5p, hsa-miR-107, hsa-miR-186-3p, hsa-miR-3194-3p, hsa-miR-15a-3p, hsa-miR-371b-5p, hsa-miR-4718, hsa-miR-3162-5p, hsa-miR-7157-5p, hsa-miR-216a-3p, hsa-miR-873-3p, hsa-miR-16-2-3p, hsa-miR-125a-5p, hsa-miR-450b-3p, hsa-miR-30c-5p, hsa-miR-4519, hsa-miR-324-5p, hsa-miR-5571-3p, hsa-miR-6715b-5p, hsa-miR-651-5p, hsa-miR-208a-3p, hsa-miR-5011-3p, hsa-miR-2682-5p,
hsa-miR-4307, hsa-miR-6742-5p, hsa-miR-4739, hsa-miR-369-3p, hsa-miR-4330, hsa-miR-4740-3p, hsa-miR-424-5p, hsa-miR-8066, hsa-miR-19b-1-5p, hsa-miR-6890-5p, hsa-miR-6790-3p, hsa-miR-4316, hsa-miR-6837-5p, hsa-miR-548ah-5p, hsa-miR-590-3p, hsa-miR-4745-5p, hsa-miR-373-3p, hsa-miR-6874-5p, hsa-miR-483-5p, hsa-miR-640, hsa-miR-1245b-3p, hsa-miR-652-3p, hsa-miR-203a-5p, hsa-miR-1227-5p, hsa-let-7i-5p
